hydroxymethylglutaryl-CoA lyase activity
Sus scrofa, Gene Ontology annotations

Catalysis of the reaction: (S)-3-hydroxy-3-methylglutaryl-CoA = acetoacetate + acetyl-CoA.

Identifier: GO:0004419
Parent terms: is a oxo-acid-lyase activity
Aspect: molecular function
Evidence codes: IBA biological aspect of ancestor; IEA electronic annotation

Genes annotated directly (2):
- HMGCL (3-hydroxy-3-methylglutaryl-CoA lyase): enables, IEA; IBA
- HMGCLL1 (3-hydroxy-3-methylglutaryl-CoA lyase like 1): enables, IEA; IBA
